Organism: Homo sapiens
Source: Harmonizome dataset Reactome Pathways 2014
Set type: pathway

Genes (266):
FBN2, LAMB2, LOXL1, TIMP1, VCAN, COL6A1, DAG1, COL11A1, ADAMTS1, JAM2, LUM, ADAMTS3, COL6A6, P3H3, COL6A5, GDF5, MUSK, FGG, A2M, TNR, ITGA6, CMA1, AGRN, COL7A1, ADAMTS5,
LOXL2, ADAMTS16, ADAMTS4, COL19A1, NCAM1, ADAMTS18, COL8A2, MMP3, PLEC, PLOD2, MMP1, DST, ITGB4, DMP1, KLK2, COMP, COL22A1, ADAM9, KLKB1, CEACAM8, ADAM15, SDC3, COL9A2, FURIN, FBLN2,
JAM3, ADAMTS2, BGN, MMP2, DDR2, TNN, ACAN, BSG, CEACAM1, PRSS2, COL9A1, ASPN, ITGA3, TNXB, CD47, COL20A1, MMP8, NID2, DDR1, ICAM1, COL16A1, CTSB, ITGAV, COL5A3, NTN4,
LOX, COL25A1, COL3A1, VTN, ITGAM, SDC1, TGFB2, MMP12, COL6A2, ITGB7, LTBP1, F11R, EFEMP1, ICAM4, PRKCA, CASK, FMOD, ITGA5, CRTAP, LTBP2, FBN3, MFAP4, NCSTN, BMP7, PCOLCE2,
ITGB5, COL4A2, SDC2, MMP24, LAMA1, MATN3, NRXN1, COL4A3, P4HB, FBLN1, CTSD, CD44, COL2A1, COL27A1, COL1A1, CTSL, LAMC2, MMP10, ITGA4, DCN, SPARC, IBSP, MMP25, ITGAE, CTSK,
ITGAL, LAMA3, LAMC3, ADAMTS14, MMP14, MMP17, COL6A3, MMP7, PRSS1, MFAP1, PECAM1, ADAMTS9, ITGA11, CAPNS1, ADAM17, COL8A1, VCAM1, PLOD3, TGFB3, EFEMP2, ELANE, ITGB2, ITGB3, MMP20, DSPP,
TNC, P3H1, COL12A1, BMP2, COL14A1, COL17A1, FBLN5, PDGFA, CDH1, ITGA1, MADCAM1, BMP4, FGA, HSPG2, ITGB8, DMD, FBN1, COL5A1, FN1, ADAM10, COL10A1, PLOD1, ELN, BCAN, TTR,
CD151, BMP1, MFAP5, LAMB1, TIMP2, MMP15, LAMB3, ITGB1, MATN4, P3H2, NCAN, ADAMTS8, LOXL3, SERPINE1, ITGAD, ICAM2, ITGA9, LTBP3, PDGFB, MFAP2, PLG, COL1A2, TRAPPC4, ITGA2, TGFB1,
TLL2, CTRB1, FGB, MMP19, PCOLCE, COL9A3, LOXL4, CEACAM6, LAMA2, COL21A1, COL11A2, TPSAB1, COL18A1, MMP16, LAMA5, COL23A1, ITGAX, COL5A2, CTRB2, LTBP4, LAMA4, NID1, PTPRS, ICAM3, THBS1,
MMP13, KLK7, COL4A1, SPP1, CTSS, COL4A4, COL24A1, MFAP3, COL28A1, COL26A1, LAMC1, ITGA2B, LRP4, COL13A1, TLL1, MMP11, HAPLN1, COL4A5, BMP10, ACTN1, COL15A1, CTSV, SERPINH1, KDR, MATN1,
ITGA8, CASP3, MMP9, COL4A6, COLGALT1, ITGB6, ITGA7, CAPN1, COLGALT2, SDC4, PPIB, FGF2, ITGA10, CTSG, PSEN1, ADAM8

Set: Extracellular matrix organization
A process that is carried out at the cellular level which results in the assembly, arrangement of constituent parts, or disassembly of an extracellular matrix. (Gene Ontology, GO_0030198)
Link: http://www.reactome.org/PathwayBrowser/#/R-HSA-1474244
